GSK163090
Homo sapiens, Probes & Drugs

Targets (18):
- ADRA1A (adrenoceptor alpha 1A): biochemical pActivity 7.6
- ADRA1B (adrenoceptor alpha 1B): biochemical pActivity 7.6
- CYP1A2 (cytochrome P450 family 1 subfamily A member 2): biochemical pActivity 4.02
- CYP2C19 (cytochrome P450 family 2 subfamily C member 19): biochemical pActivity 4.12
- CYP2C9 (cytochrome P450 family 2 subfamily C member 9): biochemical pActivity 4.22
- CYP2D6 (cytochrome P450 family 2 subfamily D member 6 (gene/pseudogene)): biochemical pActivity 4.07
- CYP3A4 (cytochrome P450 family 3 subfamily A member 4): biochemical pActivity 4.42
- DRD2 (dopamine receptor D2): biochemical pActivity 6.3
- DRD3 (dopamine receptor D3): biochemical pActivity 6.7
- HTR1A (5-hydroxytryptamine receptor 1A): antagonist; cellular pActivity 9.4; drug target
- HTR1B (5-hydroxytryptamine receptor 1B): cellular pActivity 8.5
- HTR1D (5-hydroxytryptamine receptor 1D): cellular pActivity 9.7
- HTR2A (5-hydroxytryptamine receptor 2A): biochemical pActivity 6.0
- HTR2B (5-hydroxytryptamine receptor 2B): biochemical pActivity 6.3
- HTR2C (5-hydroxytryptamine receptor 2C): biochemical pActivity 5.8
- HTR7 (5-hydroxytryptamine receptor 7): biochemical pActivity 6.8
- KCNH2 (potassium voltage-gated channel subfamily H member 2): biochemical pActivity 4.9
- SLC6A4 (solute carrier family 6 member 4): biochemical pActivity 6.1
